Gene list: myeloid leukemia cell line
Species: Homo sapiens
Database: Harmonizome dataset TISSUES Text-mining Tissue Protein Expression Evidence Scores
Description: A cell line of leukemia characterized by proliferation of myeloid tissue (as of the bone marrow and spleen) and an abnormal increase in the number of granulocytes, myelocytes, and myeloblasts in the circulating blood. (BRENDA Tissue and Enzyme Source Ontology, BTO_0000740)
Set type: tissue
Association: protein-tissue associations from automated text-mining of biomedical literature
Measurement: association by text-mining

Genes (1643):
CASP3, ANXA5, HBG2, BAX, ITGAM, PARP1, CD34, BCL2L1, CASP8, TFRC, CSF2, CASP9, ABCB1, ABL1, MYC, TOP1, TP53, EVPL, RARA, JUN, MX2, BCL2, NFE2, TF, CD33,
AKT1, TNF, MPO, HDAC9, CRKL, IL3, IL2, BCR, IFNA1, CDKN1A, FLT3, XIAP, CEBPE, BIRC5, SELPLG, EPOR, DECR1, CAT, CDK2, NCAM1, THPO, VDR, FUT4, CD38, JAK2,
HBE1, CD59, SELE, PML, SRC, ITGA2B, TNFSF10, CDK1, SPTB, SELP, HSPA4, MPL, WT1, LYN, H3-7, RARS1, H3-3B, H3-3A, ICAM1, DCK, CSF1R, CCND1, DIABLO, GATA2, ABCC3,
FPR1, B3GAT1, CCNB1, FASLG, KLF1, SOD2, FOS, MYB, FN1, STAT3, HSP90AA1, ITGB3, EPO, NOMO1, TOP3A, HRAS, NPM1, PRF1, CARD17P, CDK4, SPN, ITGA4, ABCC1, AIFM1, FES,
CSF3R, KLRK1, IL1B, FTL, H2AX, FTH1, C5AR1, CASP2, RUNX1, RAC2, MAPK8, CHEK1, FPR2, H4C13, H4C16, TERT, ITGAL, FCGR1A, TGFB1, NPRL3, RUNX1T1, H4C3, H4C2, H4C1, H4C6,
H4C5, H4C4, H4C12, H4C11, H4C9, H4C8, H4C15, H4C14, FER, MTOR, PTPA, CBL, CD4, FCER2, FCER1A, CDKN1B, TOP2B, VAV1, BCL2L11, ELANE, ABCG2, ITGA5, CDA, ALB, VCAM1,
IMPDH1, CDKN2A, HCK, EGR1, PITPNA, CXCL8, NFKBIA, ODC1, HMBS, UGCG, GZMB, GSTA4, MAPK14, SELL, MNDA, LTF, RAC1, GYPE, TYMS, GSTA1, CASP6, HDAC1, IFNG, GSTA2, CCND3,
PRKDC, PTPN11, IL18, ZBTB16, PRTN3, GSTA3, AHCY, FGFR1OP2, HBB, CDC25A, DNTT, RAC3, ALOX5, LDB3, ARF1, CD83, PLA2G1B, CDC25C, CDK6, CEACAM8, PIM2, RHCE, GADD45A, F3, ZSCAN1,
ATM, ACTG1, P2RY2, HBZ, ACTB, DNMT1, GATA1, DNMT3B, IL6, APAF1, STAT1, GYPA, KLRC1, CD7, GC, RPS6KB1, HPRT1, PTPN12, ALAS2, NUCLEOLIN, BIRC3, GPX1, KLRD1, MMP9, F2,
PTPRD, SYK, CD44, PTEN, INS, ZHX2, PLD2, SP1, RHD, FUT7, PDCD5, CD86, TNFRSF1A, CHMP5, GPX4, GRB2, NUDT3, CCND2, AKR1B1, DHFR, HDAC6, LGALS7, TESC, C19orf48P, GNA15,
PITPNB, MZF1, GFI1B, LYZ, HLA-E, GNA11, RAP1A, ITGA2, SMPD2, EIF1AD, TEP1, SLC29A1, S100A9, GSTP1, GPX5, RNASE2, GUSB, MDM2, SRGN, HLA-B, KRAS, IRF1, TNFSF9, ARF3, TAL1,
PCNA, HLA-A, CD36, FPR3, ZNF266, STAT5A, LAMP1, BAD, EDRF1, CREB1, FGR, SATB1, MCOLN1, LPO, SPI1, DLL1, NME4, HBQ1, RAP2B, IL1A, POLI, RHAG, SAR1A, MEIS1, RNASEH2A,
STAT2, HSF1, PTPN3, RB1, IL5, BLZF1, SCARB2, STN1, ATR, GSN, DNA2, HECA, CD55, CD80, CALR, IMPDH2, CD69, CASP7, HLA-C, PPP1CC, ULBP2, CD177, ULBP1, PADI4, CALM3,
CALM2, CALM1, NME3, FADD, EIF3A, HSF2, ANPEP, STMN1, EIF2S1, NRAS, CD19, CCL3, GASK1B, RPSA, CSF2RA, DNAH8, ANXA8, SCARB1, CSN1S1, HOXA9, CD63, ETS1, JUND, FECH, CRLF3,
KLF3, YY1, MAP3K20, MYBL2, RPA2, RAB1B, MGAM, IL18BP, HEMGN, SPHK1, EPX, WEE1, ATRAID, CD58, FCGR2A, BCL2L12, BIRC2, PPP1CA, PDGFB, CR1, HOXB6, PCLAF, MAPK3, P2RY11, PPAN-P2RY11,
STYK1, CD9, SEBOX, KLF10, LMO2, PLG, ERMAP, CCDC12, MICA, TENT4A, TERF1, SKP2, HOXD9, MVP, ANXA1, OGG1, MXI1, PPP2CA, HTRA2, PTGS2, CTRL, IGF1, PRDX5, CD14, LMNB2,
VEGFA, PRAME, GMPR2, TBXAS1, TMEM132D, H2BC26, H2BC18, BST1, H2BC9, H2BC5, ARFIP1, GLB1, LTA, IGHV3-30, GP1BA, H2BC1, SUZ12, IL15, HBD, CDC42, SPTA1, CD47, MMP2, IL4, NUMA1,
CMTM8, IL4I1, RCC1, DAXX, ITGB1, IFNA2, CXCL12, MECOM, SNORD84, FAM30A, PF4, H2BC7, H2BC4, NCR1, KITLG, EIF2AK3, EIF4EBP1, HSPA8, SRI, PPP2CB, CCNA1, NSUN5P2, PI3, ITGB2, ABL2,
TNFRSF10B, CYP26A1, DDIT3, F2R, EIF2AK1, NME2, MBTPS1, UBA7, NCCRP1, MYCBP, GFI1, TRIM24, STAT5B, TADA3, TIMP1, WT1-AS, HLA-G, NOTCH1, ENDOG, RNASE3, TXN, KAT5, POLD2, FARSB, ADA,
KSR1, P4HB, CSF1, ALPG, IL2RA, ALPL, ALPP, RPS3A, SARS1, ORAI1, NQO1, KIR2DL1, THBD, CDKN2B, REL, CD40, DNMT3A, KIR2DL2, FBXO17, TMED5, CD226, PPARG, CBFA2T3, CSNK2A1, GZMA,
CNTN5, ARFIP2, NAT14, ANKHD1, FARS2, MNX1, HNRNPDL, TLK1, ZNF16, GAPDH, CTSG, PARG, IER2, KIR3DL1, EZH2, RELA, CTSB, ART4, CILK1, OSGEP, RPS21, NEU3, HMOX1, NCF2, PLCG2,
RETREG1, HSPD1, IL18RAP, BCAM, CXCR2, ZNF257, MTDH, MIR210, BECN1, CTSA, EGFR, TSPO, TOM1, PBK, STX10, XRCC6, PBXIP1, POR, CCN3, MACROD1, CYP24A1, PDCD4, PPP1CB, MTSS1, LYL1,
MIR21, LY6G6E, SERPINB10, B2M, CTCF, XAB2, VNN2, P2RY14, LGALS3, RABEPK, MAF, ARHGDIA, PPP3CB, LIG1, CRK, NLRP4, PLCB2, IER3IP1, BANF1, CXCR1, CUL2, CCL2, BRAP, GINS2, MTURN,
MGAT3, SEC62, ITGA8, ACP3, FYN, MALL, HOXB7, PTGS1, KCNH2, LOX, POU2F1, IFNB1, CLCA4, APEH, ADCY2, PPP3CA, TFCP2, FGFR1, GMPR, ASRGL1, VIRMA, CCNE1, KEL, PCBP2, PPP6C,
TUBA1A, PRKAR2B, KLF11, CIAPIN1, LGALS4, HNRNPK, PPP5C, DBNL, LGALS1, PPP3CC, MIR22, TK1, CD40LG, CYP51A1, PRIM1, JAK1, DAPK1, HBA2, ICAM3, ARHGDIB, NIFK, HBA1, MARK2, CLCA2, CD81,
B3GNT5, RPS19, LTC4S, PPEF1, PLSCR1, PMP2, ASNS, PRMT1, ATG5, CSF3, STIM1, AURKB, CIP2A, MX1, CASP4, CXCR4, GNLY, TNFRSF1B, RNASE1, PPBP, S100A8, NCR2, ZNF256, HPX, PIGA,
LIG4, XPO6, GSR, PNN, LBR, TGFA, MIR17, CLC, COPS5, STK4, MIR10A, KDM3B, HOXB4, TXNIP, BUB1B, CTDSPL2, CNR1, MIR222, KLRC2, DAB2, CD151, MIR221, ZNF254, IRF9, SREK1,
PLCG1, PSMD1, BCL11A, PRKD3, ANXA2, ULBP3, GP9, LY6G5C, POLR1H, SMARCAD1, SP140, ZNF224, RPS25, MADCAM1, MAFB, JAG1, SLC48A1, CCNT2, AK6, EIF4E, REN, DYRK1A, ZNF8, E2F4, NUP98,
RAP1B, HOXB8, PHF23, E2F3, PHB1, TNS1, PSMA7, TGM1, GET1, CYP2B6, FCER1G, JAK3, HNRNPC, ENPP3, HSH2D, CD53, NQO2, PPP4C, SLC4A1, HIF1A, HAGH, DUOX2, GLIS2, GTF2H3, TRAF3,
ESAM, DUOX1, DNM2, DDX12P, ZC3H3, BIRC6, CAST, CLCA1, AHSP, VWF, FUT3, MIRLET7D, PPIG, C18orf54, FGF2, HRH2, PLEKHA3, PRM3, SLC11A1, MMUT, H2AC20, H2AC18, H2AC19, SERPINA4, RPS13,
DFFB, P2RY6, AGO2, GPLD1, PRKN, PRP4K, BAG1, THBS1, SP100, CRABP2, ADORA3, ENO1, SNRNP200, EBAG9, LY6G6C, RAPGEF1, CYP1B1, MGAT5, ENO2, RAB1A, CENPV, IGKV3-20, FOLR2, CUX1, FEN1,
CTSD, HMGB2, PRKX, MGAT4C, PCBP1, MAP2K4, AKR1C3, CD79A, MAP2K1, PDS5B, MAPK1, XPO1, GH2, PHF20L1, ATG7, TAGLN2, TYR, EPS8L1, IFI16, ETS2, PLAT, AZU1, HPGD, LIFR, PXN,
OAT, ATXN2L, SLC2A1, RFC5, BGLAP, MKRN2, GSS, ADAM17, ZMYM2, TAT, PDCL2, BTK, NAIP, LAIR2, MAGEH1, CCL24, TP53INP1, F8, TPCN2, GRWD1, CYBB, DGUOK, GPER1, RASA1, MAP4K5,
CYB5A, MAP2K3, TFR2, NR3C1, KRT80, FBP1, KLF4, ICAM2, FLT1, HEXD, RPS15A, PLK4, CD46, MIR223, LCK, NLE1, ACE, MYEOV, ZFPM1, AIRE, ZBTB2, RAB27A, PIK3C2B, SERPINB2, UBTF,
CUEDC2, F9, TPCN1, ECI1, CD5, MESD, CHKA, HDAC2, TYMP, GSTA5, PRAM1, MAPK4, VIM, UBASH3B, NT5E, P2RX7, GLO1, RBPJ, ISG20, KMT2A, HAMP, DNAJC2, ACHE, PLAU, TLR4,
MICB, UBL7, ZNF367, B3GNT1, STAC, IL10, SRRM1, RXRA, SYT14, MSI2, MYADM, LMNB1, MRPS7, GALM, CCNE2, MLH1, CDK5, FOXP2, ESR1, FUT1, IRF2, UCK2, H1-2, PRSS3, TGM2,
ZSWIM2, ABCB7, FZD7, PITPNC1, MAML1, RALBP1, STX7, HBS1L, IRAK2, KIR2DL3, L3MBTL1, WIPI1, FERMT3, MAP4K1, MAPK9, P2RX1, TIMM9, IFNA17, SRSF2, PTPN1, DDX18, ZNF263, CIDEA, KLF6, KIT,
CEACAM1, CCR5, FUT5, ETV6, OSCP1, TRPC1, CDC25B, MSN, EZR, SCN4A, PLA2G4A, PSMC2, GIPC2, PDZD4, SOCS3, IFNA21, ASB2, INPPL1, ATP2B4, HNRNPU, APBB1IP, SETD2, CSN2, PTAFR, NFE2L2,
MIR130B, SYCN, PFDN2, CST9, ABCB6, USP18, PLEK, RECQL5, SEPTIN4, NFIL3, IL6R, WIPI2, PCSK9, CD2, YWHAG, HADHA, IMMT, C1QBP, PSD, CEP57, MAP3K1, FAM168A, MAN2B1, MCM2, CYBA,
VCL, IFNAR2, CCNA2, GADD45B, FBLL1, SEC23B, RNF26, MIR19A, CASP5, PTS, CXCR5, SERPINE1, CFLAR, GTSE1, LEP, ALCAM, PTK2B, LTB4R, EIF3G, GADD45G, MORC3, HDAC3, ARHGEF1, GAS2L1, SUPT16H,
TIMM10, RELB, CERS1, CCNC, SIGLEC6, CCL3L1, ST3GAL2, HNRNPH3, WDR26, TIMP2, WRN, ISG15, SLC29A2, AUP1, TAL2, MRPL3, MKI67, PLCD1, KLF13, NT5C2, ACKR1, USF1, LAIR1, MAX, TCN2,
RSPH6A, VPS13A, LIG3, KDSR, SLC9A1, AURKA, ZNF10, ILF3, DGKA, RAD51, PIM3, BORA, NUMBL, CD300LF, BMI1, ENGASE, NUP88, TLR2, CPOX, DDX19B, BCL2L10, TYRO3, ALDH8A1, SLC28A1, PTPRC,
SMAD4, ALAS1, ATG9B, MAPKAPK2, ITPR1, EMC3, NAA11, PTPN9, LRPAP1, MS4A3, HBG1, CA2, VPS72, KEAP1, MED26, MMP10, CEACAM3, TMX1, AFF1, G6PD, MLF1, TGFB2, CCR1, CEBPB, PLD1,
SCN2A, NGF, LMAN1, ALDH3B2, G0S2, ST8SIA6, SLC28A2, TRRAP, WARS2, DDX21, UBTD2, RET, CNOT2, SLC7A13, MIR146A, GYG2, SYTL1, HOXA4, SMAD2, GAB2, CASP10, RALA, DNASE1, PRMT5, POLR2F,
DOT1L, MIR212, NUP214, RSPH4A, HDC, SLC22A1, BAK1, ARHGAP25, LAT2, CD96, XAF1, PMAIP1, UCHL5, SECTM1, TAAR8, DEK, CD72, MLLT3, PLOD1, MIRLET7C, GNAZ, PTPRG, CFI, ARF6, SH3GL1,
NUDC, CKAP2, CMA1, ZC3H12D, CMTM5, SFRP5, KIF11, RAB3B, IL33R, AICDA, CD164, CDC37, NCF1C, EIF4EBP2, PRDM2, ORM1, NCF1, ASMTL, CRYGC, GSE1, LITAF, PMPCA, MDM4, SUV39H1, PTPN14,
TAF6, RAB32, CETP, ARHGAP9, CYTH1, RPL23, PARP4, RB1CC1, JAM2, RAP1GAP, DNAJA1, SORBS1, PIDD1, ZNF253, RAD50, LY6E, ARL6IP1, SIGLEC14, SH3BGRL3, CCNG2, RUBCN, ERF, MIRLET7B, DYNC1H1, ABTB1,
KLF8, FUT8, PRDX4, HLA-F, HCG4P11, ZMAT3, CA1, H1-3, RAET1E, SCO2, PIM1, SF3B1, PDE7B, PPIL2, AP1M2, BEX2, MSH2, ATP2A3, MTMR12, CBX1, MLX, BAALC, AP2M1, PPP2R5E, HOXA11,
SPA17, BEX1, RPS6KA5, DDX43, SRSF9, EPB42, TDH, PRKD2, UROS, ITGA9, ING4, FKBP4, CREBBP, TRIM27, TP53I3, CXXC1, IKZF4, DPF3, ABCB11, HMOX2, PLK3, PSIP1, FLVCR1, ZNF77, GSTM3,
DDX6, MKNK2, SPTLC1, KDR, PINX1, B3GALNT1, PSTPIP2, HOXD3, MLXIP, PPM1E, HACD3, TBX21, NAMPT, ABCB8, TPSAB1, YWHAQ, VPREB1, RPL6, MADD, ABCC4, DUSP7, CP, SIN3B, PHLDA3, ESPL1,
ORM2, ZMIZ1, IL21, IGF2BP1, BLM, FLT3LG, RUVBL1, FCF1, AVEN, MARS1, MFGE8, GTF2H1, SLC19A2, DNAJC28, PTGDS, CCDC26, ZC3H13, HLF, LORICRIN, RPS6KA3, PPP2R5C, LCP2, ZNF300, ABCC13, MLLT1,
UNK, OVCA2, BNIP3, DDX11L8, DUSP23, LILRB2, UPF1, TPT1, CLEC12A, ABCF1, HSPBP1, MCM7, CTSW, SARNP, SMC1A, ABO, TSPAN1, BIRC8, ABCB10, P2RY10, ZNF43, SALL4, WIPF1, RAB38, SLC16A7,
HSPA9, TNK1, IL5RA, SETDB1, DHX32, DAZAP2, MAGED1, SEC31A, PAEP, GM2A, ADAM2, MTX3, ELF1, HOXA6, LAMP2, THAP11, ARF5, PIAS2, PHACTR3, DDX54, NMNAT3, NOLC1, PDGFA, TMSB4X, LRIG2,
MGMT, BACH2, LAMB2, IGLV7-43, PRG1, IER3, STAG2, ADGRE2, ELOC, RRM2B, KDM7A, CPA3, ADK, USH2A, CUL4A, GYPC, CBX3, DPF1, ETV7, BIRC7, IL7, TNS2, SOCS6, GBX1, ITSN2,
DYRK3, NUDT6, TOP1MT, KLF12, BCCIP, GAS2, IER5, HLA-DPA1, ITGA3, DNASE2, CR2, MEF2D, ACVR1B, MNAT1, MYL9, IL12RB1, DOK2, KDELR1, LYAR, HERPUD1, TNFAIP2, CD8B, SMAD5, PSME4, HMX2,
ACYP1, MYL11, COL14A1, IGF2, IKZF2, ST13, ERCC1, GMPS, SBDS, RAB8A, TNFRSF10C, FAM215A, PSMA3, WNK2, TLE4, ROMO1, RAB21, ITLN2, MPST, UNC13D, PLAGL2, IFNA4, ACYP2, KSR2, NISCH,
ELOB, BTAF1, IL37, EFL1, PTPRR, RIN2, HOXB2, ACBD3, GTF2I, SRM, PSMA5, HLA-DMB, PSMC3, DCLK3, NMT2, HAX1, MAP3K4, SRSF10, MUL1, MMD, BCL2A1, RNF6, CCAR1, KNL1, CA4,
COX4I2, NOX3, SCGN, YBX1, IL18R1, UBE2D1, HOXA1, ATF2, CCDC6, SDC2, BLVRB, XRN2, CHM, LSP1, SCIN, EHD3, RAPGEF4, APOA1, UBE2D3, MAP4, NKRF, CANX, IL12B, CAMKK1, PLTP,
PAGR1, FKBP5, APOB, PSMB6, ATF1, ZIC1, GML, ITGB7, NFKB2, FERMT2, PFKFB2, TWIST2, SMC3, NOX1, VAMP8, COL11A2P1, LIMA1, AKAP12, DLGAP5, GABPB1, IL24, HHIP, PARP3, NCS1, CCL4,
DHRS2, CCR3, GP6, IKBKB, CYP4V2, KHDRBS1, MAP2K6, HLA-DRB1, F13A1, RNH1, TLE1, ELL, SLC49A4, RAPGEF3, SIRPA, PDXK, NPPA, AFG2A, RHOA, S1PR1, IL32, IKZF1, TSG101, IRS2, PLAC8,
IL3RA, MYLK2, PDCL, AGL, H1-5, PLS1, HOXD11, DMRTA1, NOX4, CD109, NEXN, IL17F, EIF4G2, HRH4, ITGAX, ARHGAP1, PPP1R15A, PRKG1, RAD21, HNRNPA1, KNG1, TP53AIP1, EHMT2, MRI1, MIR203A,
DAPK2, CD82, BRD4, KRT16, S1PR3, FIP1L1, CD93, CCT4, SLC9A2, SLC9A9, SEMG1, MLLT6, ERCC4, CCL5, PTTG1, CAMLG, BAG6, GRIN3A, SET, PRKAA1, CIITA, PIKFYVE, EPB41, SETD1A, UVRAG,
HPCAL1, CDH2, DHCR24, EPS8, SCAI, PYCARD, KIF5B, TLE3, STAT4, NFKB1, MALT1, TUBB2A, RPS6KA1, BBC3, NRGN, RRM2, KAT7, ARPC3, LRRC4C, COX4I1, SLC9A5, DEFB1, ERCC5, SLC9A6, MAZ,
DRAM1, FBLN2, SCRIB, ATXN2, NT5C, CD244, CELA2A, KIR3DL2, TET2, PKD2, SEMA4D, ASH2L, SOAT2, PDGFRA, KCNN3, CLEC4M, TOPBP1, H2AZ1, TKT, INPP4A, KRT84, TRIM15, TRIM10, NR0B2, GTF2B,
CPEB1, WDFY2, DFFA, RAD17, EDN1, INPP5A, LEPR, SH2B3, EBI3, TUBB, LRP8, AQP5, MB, PXDN, CFHR1, SLC6A4, MAPK7, POLL, OPRK1, MERTK, PPP1R14A, SLC18A2, COX5A, GLYCAM1, UNG,
TRIM26, PTGDR, MYLK3, HOXC4, CYP3A5, TNFRSF10A, IFNAR1, PROC, MYH9, IKBKG, IL33, GLI1, NECTIN2, ELF4, HSP90AB1, PRDX6, NXN, CCL1
